# Flecainide Action Pathway

Organism: Rattus norvegicus
Source: SMPDB, Enrichment Map gene sets
Note: members projected from human orthologs

Genes (39):
- Kcnh2 (potassium voltage-gated channel subfamily H member 2)
- Chrm2 (cholinergic receptor, muscarinic 2)
- Slc8a1 (solute carrier family 8 member A1)
- Fxyd2 (FXYD domain-containing ion transport regulator 2)
- Cacnb1 (calcium voltage-gated channel auxiliary subunit beta 1)
- Prkaca (protein kinase cAMP-activated catalytic subunit alpha)
- Atp2a2 (ATPase sarcoplasmic/endoplasmic reticulum Ca2+ transporting 2)
- Atp1b1 (ATPase Na+/K+ transporting subunit beta 1)
- Atp1a3 (ATPase Na+/K+ transporting subunit alpha 3)
- Adrb1 (adrenoceptor beta 1)
- Cacna1h (calcium voltage-gated channel subunit alpha1 H)
- Cacna2d2 (calcium voltage-gated channel auxiliary subunit alpha2delta 2)
- Snta1 (syntrophin, alpha 1)
- Kcnd3 (potassium voltage-gated channel subfamily D member 3)
- Sntb1 (syntrophin, beta 1)
- Kcnj11 (potassium inwardly-rectifying channel, subfamily J, member 11)
- Abcc8 (ATP binding cassette subfamily C member 8)
- Cacna1c (calcium voltage-gated channel subunit alpha1 C)
- Atp1a1 (ATPase Na+/K+ transporting subunit alpha 1)
- Atp1a2 (ATPase Na+/K+ transporting subunit alpha 2)
- Kcnj3 (potassium inwardly-rectifying channel, subfamily J, member 3)
- Kcnk1 (potassium two pore domain channel subfamily K member 1)
- Kcnj4 (potassium inwardly-rectifying channel, subfamily J, member 4)
- Kcnj2 (potassium inwardly-rectifying channel, subfamily J, member 2)
- Hcn4 (hyperpolarization activated cyclic nucleotide-gated potassium channel 4)
- Scn5a (sodium voltage-gated channel alpha subunit 5)
- Kcna5 (potassium voltage-gated channel subfamily A member 5)
- Atp1b3 (ATPase Na+/K+ transporting subunit beta 3)
- Tpm2 (tropomyosin 2)
- Kcnj5 (potassium inwardly-rectifying channel, subfamily J, member 5)
- Kcnj8 (potassium inwardly-rectifying channel, subfamily J, member 8)
- Dlg1 (discs large MAGUK scaffold protein 1)
- Kcnq1 (potassium voltage-gated channel subfamily Q member 1)
- Kcne2 (potassium voltage-gated channel subfamily E regulatory subunit 2)
- Atp1a4 (ATPase Na+/K+ transporting subunit alpha 4)
- Kcne1 (potassium voltage-gated channel subfamily E regulatory subunit 1)
- Abcc9 (ATP binding cassette subfamily C member 9)
- Atp1b2 (ATPase Na+/K+ transporting subunit beta 2)
- Cacna1g (calcium voltage-gated channel subunit alpha1 G)

Identifier: SMP0000331
